thin upper lip
Mus musculus, Mouse Genome Informatics, Mammalian Phenotype annotations of single-gene genotypes

upper lips having a reduced amount of soft tissue

Identifier: MP:0030168
Synonyms: thin top lip
Parent terms: is a thin lip; is a abnormal upper lip morphology

Genes whose perturbation gives this phenotype (1):
- Pds5b (PDS5 cohesin associated factor B): Pds5b<tm1Jmi>/Pds5b<tm1Jmi> PMID:17652350
